Organism: Homo sapiens
Source: DisGeNET, all sources
Class: Neoplastic Process

Score 0.1 to 0.3 (1):
MYCN

Score below 0.1, mostly text-mined (98):
- IL2 (interleukin 2)
- TP53 (tumor protein p53)
- ATRX (ATRX chromatin remodeler)
- BARD1 (BRCA1 associated RING domain 1)
- ABCC1 (ATP binding cassette subfamily C member 1 (ABCC1 blood group))
- MYC (MYC proto-oncogene, bHLH transcription factor)
- NBL1 (NBL1, DAN family BMP antagonist)
- PIK3CA (phosphatidylinositol-4,5-bisphosphate 3-kinase catalytic subunit alpha)
- PIK3CB (phosphatidylinositol-4,5-bisphosphate 3-kinase catalytic subunit beta)
- PIK3CD (phosphatidylinositol-4,5-bisphosphate 3-kinase catalytic subunit delta)
- PIK3CG (phosphatidylinositol-4,5-bisphosphate 3-kinase catalytic subunit gamma)
- MAPK1 (mitogen-activated protein kinase 1)
- PTPN11 (protein tyrosine phosphatase non-receptor type 11)
- SCT (secretin)
- MIR497 (microRNA 497)
- PARP1 (poly(ADP-ribose) polymerase 1)
- AKT1 (AKT serine/threonine kinase 1)
- ALK (ALK receptor tyrosine kinase)
- BIRC5 (baculoviral IAP repeat containing 5)
- BCL2 (BCL2 apoptosis regulator)
- BDNF (brain derived neurotrophic factor)
- TSPO (translocator protein)
- CASP8 (caspase 8)
- CDK2 (cyclin dependent kinase 2)
- CDKN1A (cyclin dependent kinase inhibitor 1A)
- CDKN1B (cyclin dependent kinase inhibitor 1B)
- CDKN2D (cyclin dependent kinase inhibitor 2D)
- CDKN3 (cyclin dependent kinase inhibitor 3)
- CMA1 (chymase 1)
- COL11A2 (collagen type XI alpha 2 chain)
- CRK (CRK proto-oncogene, adaptor protein)
- MAPK14 (mitogen-activated protein kinase 14)
- CSF2 (colony stimulating factor 2)
- CTNNB1 (catenin beta 1)
- EPHB2 (EPH receptor B2)
- EWSR1 (EWS RNA binding protein 1)
- FGF2 (fibroblast growth factor 2)
- FGFR2 (fibroblast growth factor receptor 2)
- HPR (haptoglobin-related protein)
- HSPB1 (heat shock protein family B (small) member 1)
- HSPB2 (heat shock protein family B (small) member 2)
- IL15 (interleukin 15)
- LMO1 (LIM domain only 1)
- SMAD2 (SMAD family member 2)
- MAX (MYC associated transcriptional regulator X)
- MDM2 (MDM2 proto-oncogene)
- ODC1 (ornithine decarboxylase 1)
- PAM (peptidylglycine alpha-amidating monooxygenase)
- PLK1 (polo like kinase 1)
- RAD51 (RAD51 recombinase)
- RPS6KA3 (ribosomal protein S6 kinase A3)
- SLC16A1 (solute carrier family 16 member 1)
- SOX2 (SRY-box transcription factor 2)
- AURKA (aurora kinase A)
- TBCC (tubulin folding cofactor C)
- TEAD4 (TEA domain transcription factor 4)
- TERT (telomerase reverse transcriptase)
- TH (tyrosine hydroxylase)
- TNF (tumor necrosis factor)
- AIMP2 (aminoacyl tRNA synthetase complex interacting multifunctional protein 2)
- ARID1A (AT-rich interaction domain 1A)
- PEA15 (proliferation and apoptosis adaptor protein 15)
- TNFSF10 (TNF superfamily member 10)
- TNFRSF10B (TNF receptor superfamily member 10b)
- HDAC3 (histone deacetylase 3)
- HSPB3 (heat shock protein family B (small) member 3)
- MAPKAPK2 (MAPK activated protein kinase 2)
- GRAP2 (GRB2 related adaptor protein 2)
- ABCG2 (ATP binding cassette subfamily G member 2 (JR blood group))
- MELK (maternal embryonic leucine zipper kinase)
- CHAF1A (chromatin assembly factor 1 subunit A)
- ABCC4 (ATP binding cassette subfamily C member 4 (PEL blood group))
- AHSA1 (activator of HSP90 ATPase activity 1)
- BRD4 (bromodomain containing 4)
- SNHG1 (small nucleolar RNA host gene 1)
- RNF19A (ring finger protein 19A, RBR E3 ubiquitin protein ligase)
- SIN3A (SIN3 transcription regulator family member A)
- CHD5 (chromodomain helicase DNA binding protein 5)
- POLDIP2 (DNA polymerase delta interacting protein 2)
- MCAT (malonyl-CoA-acyl carrier protein transacylase)
- MCTS1 (MCTS1 re-initiation and release factor)
- CD274 (CD274 molecule)
- GRHL1 (grainyhead like transcription factor 1)
- DCDC2 (doublecortin domain containing 2)
- CFC1 (cryptic, EGF-CFC family member 1)
- CHPT1 (choline phosphotransferase 1)
- SLC12A9 (solute carrier family 12 member 9)
- NSD1 (nuclear receptor binding SET domain protein 1)
- DUSP26 (dual specificity phosphatase 26)
- TAF1D (TATA-box binding protein associated factor, RNA polymerase I subunit D)
- SPAG16 (sperm associated antigen 16)
- DHDDS (dehydrodolichyl diphosphate synthase subunit)
- SLC25A21 (solute carrier family 25 member 21)
- RD3 (RD3 regulator of GUCY2D)
- KMT5A (lysine methyltransferase 5A)
- LIN28B (lin-28 RNA binding posttranscriptional regulator B)
- NBAT1 (neuroblastoma associated transcript 1)
- LOC110806263

Disease: High-Risk Neuroblastoma
UMLS: C4725671
